Organism: Homo sapiens
Source: Harmonizome dataset GO Molecular Function Annotations 2015
Set type: molecular function

Genes (19):
GRIN2D, GRIN3B, GRIK5, GRIK2, GRIA3, GRIN2C, GRIK3, GRIN2A, GRID2, GRIK1, GRIA2, GRIA1, GRIN2B, GRID1, GRIA4, GRIN3A, GRIN1, GRIK4, PTK2B

Set: ionotropic glutamate receptor activity
Catalysis of the transmembrane transfer of an ion by a channel that opens when glutamate has been bound by the channel complex or one of its constituent parts. (Gene Ontology, GO_0004970)
Link: http://amigo.geneontology.org/amigo/term/GO:0004970
